Organism: Homo sapiens
Source: Blood transcription modules (Li and others, 2014)

Genes (15):
ACMSD, ALPK2, COL23A1, CUBN, DGCR5, DSCAML1, ENPEP, ESM1, GAL3ST1, GALNT14, KCNJ16, NAT8 /// NAT8B, SLC17A3, SLC3A1, SLC6A13

Module: enriched in plasma membrane proteins (II) (M135.1)
